increased circulating lipocalin 2 level
Mus musculus, Mouse Genome Informatics, Mammalian Phenotype annotations of single-gene genotypes

increase in the amount in the blood of lipocalin 2, a protein that plays a role in innate immunity by limiting bacterial growth as a result of sequestering iron-containing siderophores

Identifier: MP:0031342
Synonyms: elevated circulating LCN2 level; elevated circulating lipocalin 2 level; increased circulating LCN2 level; increased circulating neutrophil gelatinase-associated lipocalin level; increased circulating NGAL level
Parent terms: is a increased circulating protein level; is a increased lipocalin 2 level; is a abnormal circulating lipocalin 2 level

Genes whose perturbation gives this phenotype (1):
- Tlr5 (toll-like receptor 5): Tlr5<tm1Flv>/Tlr5<tm1Flv> PMID:20203013
